Organism: Bos taurus
Source: Gene Ontology annotations
Aspect: cellular component
Evidence codes: IEA electronic annotation

Genes annotated directly (2):
- ILDR1 (immunoglobulin like domain containing receptor 1): part of, IEA
- LSR (lipolysis stimulated lipoprotein receptor): located in, IEA

GO term: tricellular tight junction
An specialized occluding junction where three epithelial cells meet. It is composed of a branching network of sealing strands that run perpendicularly to the bicellular tight junction at the point of contact between three epithelial cells in an epithelial sheet.
Identifier: GO:0061689
Parent terms: is a tight junction
